Organism: Homo sapiens
Source: miEAA, GO Annotations indirect mature

microRNAs (47):
- hsa-miR-30c-2-3p
- hsa-miR-6780a-5p
- hsa-miR-887-5p
- hsa-miR-4537
- hsa-miR-6779-5p
- hsa-miR-6771-3p
- hsa-miR-6513-5p
- hsa-miR-484
- hsa-miR-6788-5p
- hsa-miR-6849-3p
- hsa-miR-1273h-5p
- hsa-miR-377-5p
- hsa-miR-6086
- hsa-miR-6499-3p
- hsa-miR-548s
- hsa-miR-3689a-3p
- hsa-miR-3622a-5p
- hsa-miR-4684-5p
- hsa-miR-3689b-3p
- hsa-miR-3606-5p
- hsa-miR-1251-3p
- hsa-miR-3913-5p
- hsa-miR-4728-5p
- hsa-miR-30c-1-3p
- hsa-miR-302c-3p
- hsa-miR-3689c
- hsa-miR-149-3p
- hsa-miR-3675-3p
- hsa-miR-520f-3p
- hsa-miR-140-5p
- hsa-miR-455-3p
- hsa-miR-6799-5p
- hsa-miR-4793-3p
- hsa-miR-3122
- hsa-miR-4786-5p
- hsa-miR-7703
- hsa-miR-6785-5p
- hsa-miR-98-5p
- hsa-miR-6516-5p
- hsa-miR-7106-5p
- hsa-miR-3190-5p
- hsa-miR-30b-3p
- hsa-miR-6883-5p
- hsa-miR-1825
- hsa-miR-450a-1-3p
- hsa-miR-3926
- hsa-miR-6089

microRNA set: adenosine catabolic process (GO:0006154)
